Organism: Homo sapiens
Source: Probes & Drugs

Targets (5):
- KAT5 (lysine acetyltransferase 5): biochemical pActivity 5.36
- KAT7 (lysine acetyltransferase 7): biochemical pActivity 6.3
- KAT6B (lysine acetyltransferase 6B): biochemical pActivity 8.2; cellular pActivity 6.6
- KAT6A (lysine acetyltransferase 6A): inhibitor; biochemical pActivity 8.45; cellular pActivity 7.4
- DRD2 (dopamine receptor D2): biochemical pActivity 6.4

Compound: WM 1119
